Organism: Homo sapiens
Source: miEAA, NPInter mature

microRNAs (9):
hsa-miR-3167, hsa-miR-330-3p, hsa-miR-331-3p, hsa-miR-339-5p, hsa-miR-340-5p, hsa-miR-3529-5p, hsa-miR-379-3p, hsa-miR-486-3p, hsa-miR-876-5p

microRNA set: CDK1
